nucleoside kinase activity
Homo sapiens, Harmonizome dataset GO Molecular Function Annotations 2023

Catalysis of the reaction: ATP + nucleoside = ADP + nucleoside monophosphate. (Gene Ontology, GO_0019206)

Link: http://amigo.geneontology.org/amigo/term/GO:0019206
Set type: molecular function
Association: gene-molecular function associations from curated gene annotations
Measurement: association by literature curation

Genes (7):
- ADK (adenosine kinase)
- CMPK1 (cytidine/uridine monophosphate kinase 1)
- DCK (deoxycytidine kinase)
- TK1 (thymidine kinase 1)
- UCK1 (uridine-cytidine kinase 1)
- UCK2 (uridine-cytidine kinase 2)
- UCKL1 (uridine-cytidine kinase 1 like 1)
